Gene set: Melanoma
Species: Homo sapiens
Database: Enrichr library Elsevier Pathway Collection
Set type: genes taking part in a curated pathway
Resource: http://www.transgene.ru/disease-pathways/

Genes (145):
- ADAM17 (ADAM metallopeptidase domain 17)
- AKT1 (AKT serine/threonine kinase 1)
- AKT3 (AKT serine/threonine kinase 3)
- APAF1 (apoptotic peptidase activating factor 1)
- APEX1 (apurinic/apyrimidinic endodeoxyribonuclease 1)
- AXIN1 (axin 1)
- BAD (BCL2 associated agonist of cell death)
- BAX (BCL2 associated X, apoptosis regulator)
- BCL2 (BCL2 apoptosis regulator)
- BCL2L1 (BCL2 like 1)
- BIRC5 (baculoviral IAP repeat containing 5)
- BIRC7 (baculoviral IAP repeat containing 7)
- BRAF (B-Raf proto-oncogene, serine/threonine kinase)
- CASP9 (caspase 9)
- CAV1 (caveolin 1)
- CCNA2 (cyclin A2)
- CCND1 (cyclin D1)
- CCNE1 (cyclin E1)
- CCNE2 (cyclin E2)
- CD44 (CD44 molecule (IN blood group))
- CDH1 (cadherin 1)
- CDH2 (cadherin 2)
- CDH5 (cadherin 5)
- CDK2 (cyclin dependent kinase 2)
- CDK4 (cyclin dependent kinase 4)
- CDK6 (cyclin dependent kinase 6)
- CDKN1A (cyclin dependent kinase inhibitor 1A)
- CDKN1B (cyclin dependent kinase inhibitor 1B)
- CDKN2A (cyclin dependent kinase inhibitor 2A)
- CDKN2B (cyclin dependent kinase inhibitor 2B)
- CREB1 (cAMP responsive element binding protein 1)
- CREBBP (CREB binding lysine acetyltransferase)
- CTNNB1 (catenin beta 1)
- CXCL12 (C-X-C motif chemokine ligand 12)
- CXCL8 (C-X-C motif chemokine ligand 8)
- CXCR1 (C-X-C motif chemokine receptor 1)
- CXCR2 (C-X-C motif chemokine receptor 2)
- CXCR4 (C-X-C motif chemokine receptor 4)
- DCT (dopachrome tautomerase)
- DLL1 (delta like canonical Notch ligand 1)
- DLL4 (delta like canonical Notch ligand 4)
- DVL1 (dishevelled segment polarity protein 1)
- EDN3 (endothelin 3)
- EDNRB (endothelin receptor type B)
- EFNA1 (ephrin A1)
- EGF (epidermal growth factor)
- EGFR (epidermal growth factor receptor)
- EPAS1 (endothelial PAS domain protein 1)
- EPHA2 (EPH receptor A2)
- ERBB2 (erb-b2 receptor tyrosine kinase 2)
- ERBB4 (erb-b2 receptor tyrosine kinase 4)
- FGF1 (fibroblast growth factor 1)
- FGFR1 (fibroblast growth factor receptor 1)
- FLT1 (fms related receptor tyrosine kinase 1)
- FOXO3 (forkhead box O3)
- FRAT1 (FRAT regulator of Wnt signaling pathway 1)
- FZD2 (frizzled class receptor 2)
- FZD5 (frizzled class receptor 5)
- GNA11 (G protein subunit alpha 11)
- GNAI1 (G protein subunit alpha i1)
- GNAI2 (G protein subunit alpha i2)
- GNAS (GNAS complex locus)
- GSK3B (glycogen synthase kinase 3 beta)
- HGF (hepatocyte growth factor)
- HIF1A (hypoxia inducible factor 1 subunit alpha)
- IGF1 (insulin like growth factor 1)
- IGF1R (insulin like growth factor 1 receptor)
- IRS1 (insulin receptor substrate 1)
- ITPR1 (inositol 1,4,5-trisphosphate receptor type 1)
- JAG1 (jagged canonical Notch ligand 1)
- JAG2 (jagged canonical Notch ligand 2)
- JAK1 (Janus kinase 1)
- JAK2 (Janus kinase 2)
- KDR (kinase insert domain receptor)
- KISS1 (KiSS-1 metastasis suppressor)
- KIT (KIT proto-oncogene, receptor tyrosine kinase)
- KITLG (KIT ligand)
- LAMC2 (laminin subunit gamma 2)
- LEF1 (lymphoid enhancer binding factor 1)
- LRP6 (LDL receptor related protein 6)
- MAP2K1 (mitogen-activated protein kinase kinase 1)
- MAP2K2 (mitogen-activated protein kinase kinase 2)
- MAPK1 (mitogen-activated protein kinase 1)
- MAPK3 (mitogen-activated protein kinase 3)
- MC1R (melanocortin 1 receptor)
- MCAM (melanoma cell adhesion molecule)
- MCL1 (MCL1 apoptosis regulator, BCL2 family member)
- MDM2 (MDM2 proto-oncogene)
- MET (MET proto-oncogene, receptor tyrosine kinase)
- MIR182 (microRNA 182)
- MITF (melanocyte inducing transcription factor)
- MLANA (melan-A)
- MLPH (melanophilin)
- MMP1 (matrix metallopeptidase 1)
- MMP14 (matrix metallopeptidase 14)
- MMP2 (matrix metallopeptidase 2)
- MMP9 (matrix metallopeptidase 9)
- MTOR (mechanistic target of rapamycin kinase)
- MYC (MYC proto-oncogene, bHLH transcription factor)
- MYO5A (myosin VA)
- MYRIP (myosin VIIA and Rab interacting protein)
- NEDD9 (neural precursor cell expressed, developmentally down-regulated 9)
- NODAL (nodal growth differentiation factor)
- NOTCH4 (notch receptor 4)
- NRAS (NRAS proto-oncogene, GTPase)
- PAX3 (paired box 3)
- PDPK1 (3-phosphoinositide dependent protein kinase 1)
- PGF (placental growth factor)
- PLAU (plasminogen activator, urokinase)
- PLAUR (plasminogen activator, urokinase receptor)
- PLCB1 (phospholipase C beta 1)
- PLCB3 (phospholipase C beta 3)
- PLCG1 (phospholipase C gamma 1)
- PMEL (premelanosome protein)
- POMC (proopiomelanocortin)
- POU5F1 (POU class 5 homeobox 1)
- PREX2 (phosphatidylinositol-3,4,5-trisphosphate dependent Rac exchange factor 2)
- PTEN (phosphatase and tensin homolog)
- PTK2 (protein tyrosine kinase 2)
- RAB27A (RAB27A, member RAS oncogene family)
- RAF1 (Raf-1 proto-oncogene, serine/threonine kinase)
- RASGRP1 (RAS guanyl releasing protein 1)
- RB1 (RB transcriptional corepressor 1)
- RBPJ (recombination signal binding protein for immunoglobulin kappa J region)
- ROR2 (ROR family WNT receptor 2)
- RPS6KA1 (ribosomal protein S6 kinase A1)
- SHC1 (SHC adaptor protein 1)
- SNAI1 (snail family transcriptional repressor 1)
- SNAI2 (snail family transcriptional repressor 2)
- SOX10 (SRY-box transcription factor 10)
- SRC (SRC proto-oncogene, non-receptor tyrosine kinase)
- STAT1 (signal transducer and activator of transcription 1)
- STAT3 (signal transducer and activator of transcription 3)
- TBX2 (T-box transcription factor 2)
- TBX3 (T-box transcription factor 3)
- TCF4 (transcription factor 4)
- TGFB1 (transforming growth factor beta 1)
- TP53 (tumor protein p53)
- TRPM1 (transient receptor potential cation channel subfamily M member 1)
- TYR (tyrosinase)
- TYRP1 (tyrosinase related protein 1)
- VEGFA (vascular endothelial growth factor A)
- VIM (vimentin)
- WNT3A (Wnt family member 3A)
- WNT5A (Wnt family member 5A)
